Galeopterus variegatus: curated Gene Ontology annotations
Source: UniProt-GOA
Evidence codes: ISS sequence or structural similarity

DNA damage response (biological process, GO:0006974)
- MYC (Myc proto-oncogene protein): involved in, ISS

G1/S transition of mitotic cell cycle (biological process, GO:0000082)
- MYC: involved in, ISS

MAPK cascade (biological process, GO:0000165)
- MYC: involved in, ISS

chromatin remodeling (biological process, GO:0006338)
- MYC: involved in, ISS

chromosome organization (biological process, GO:0051276)
- MYC: involved in, ISS

intracellular iron ion homeostasis (biological process, GO:0006879)
- MYC: involved in, ISS

negative regulation of apoptotic process (biological process, GO:0043066)
- MYC: involved in, ISS

negative regulation of cell division (biological process, GO:0051782)
- MYC: involved in, ISS

negative regulation of monocyte differentiation (biological process, GO:0045656)
- MYC: involved in, ISS

negative regulation of stress-activated MAPK cascade (biological process, GO:0032873)
- MYC: involved in, ISS

positive regulation of DNA-templated transcription (biological process, GO:0045893)
- MYC: involved in, ISS

positive regulation of epithelial cell proliferation (biological process, GO:0050679)
- MYC: involved in, ISS

positive regulation of fibroblast proliferation (biological process, GO:0048146)
- MYC: involved in, ISS

positive regulation of transcription by RNA polymerase II (biological process, GO:0045944)
- MYC: involved in, ISS

rRNA metabolic process (biological process, GO:0016072)
- MYC: acts upstream of, ISS

regulation of DNA-templated transcription (biological process, GO:0006355)
- MYC: involved in, ISS

regulation of somatic stem cell population maintenance (biological process, GO:1904672)
- MYC: involved in, ISS

regulation of telomere maintenance (biological process, GO:0032204)
- MYC: involved in, ISS

response to xenobiotic stimulus (biological process, GO:0009410)
- MYC: involved in, ISS

chromosome (cellular component, GO:0005694)
- MYC: located in, ISS

cytoplasm (cellular component, GO:0005737)
- MYC: located in, ISS

mitochondrial inner membrane (cellular component, GO:0005743)
- MT-ND4L (NADH-ubiquinone oxidoreductase chain 4L): located in, ISS
- MT-CO2 (Cytochrome c oxidase subunit 2): located in, ISS

nucleolus (cellular component, GO:0005730)
- MYC: located in, ISS

nucleoplasm (cellular component, GO:0005654)
- MYC: located in, ISS

nucleus (cellular component, GO:0005634)
- MYC: located in, ISS

respiratory chain complex I (cellular component, GO:0045271)
- MT-ND4L: part of, ISS

respiratory chain complex IV (cellular component, GO:0045277)
- MT-CO2: part of, ISS

DNA binding (molecular function, GO:0003677)
- MYC: enables, ISS

DNA-binding transcription factor activity, RNA polymerase II-specific (molecular function, GO:0000981)
- MYC: enables, ISS

E-box binding (molecular function, GO:0070888)
- MYC: enables, ISS

NADH dehydrogenase (ubiquinone) activity (molecular function, GO:0008137)
- MT-ND4L: enables, ISS

cytochrome-c oxidase activity (molecular function, GO:0004129)
- MT-CO2: enables, ISS; contributes to, ISS

protein-containing complex binding (molecular function, GO:0044877)
- MYC: enables, ISS
